Synovial Hypertrophy
Homo sapiens, Harmonizome dataset DisGeNET Gene-Disease Associations

Link: https://www.disgenet.org/browser/0/1/0/C0410574
Set type: disease
Association: gene-disease associations curated from genetic association studies
Measurement: genetic association by data aggregation from genome-wide association and other genetic association studies

Genes (12):
- CCL2 (C-C motif chemokine ligand 2)
- CCL3 (C-C motif chemokine ligand 3)
- COL2A1 (collagen type II alpha 1 chain)
- CRP (C-reactive protein)
- HLA-B (major histocompatibility complex, class I, B)
- HOXD13 (homeobox D13)
- IL6 (interleukin 6)
- POMC (proopiomelanocortin)
- PRG4 (proteoglycan 4)
- SCD (stearoyl-CoA desaturase)
- TNF (tumor necrosis factor)
- VEGFA (vascular endothelial growth factor A)
